Organism: Homo sapiens
Source: Harmonizome dataset HPO Gene-Disease Associations
Set type: phenotype
Association: gene-phenotype associations by mapping disease genes to disease phenotypes
Measurement: association by data aggregation

Genes (151):
AARS1, ACTA1, ADCY5, ALS2, ALX3, ANO5, AP5Z1, AR, ATL1, ATP6V0A2, ATRX, BICD2, BIN1, BSCL2, C19orf12, CAPN3, CAV1, CAV3, CD59, CLCN1, COL6A1, COL6A2, COL6A3, COLQ, CRYAB,
CUL7, CYP7B1, DAG1, DCTN1, DDC, DDHD1, DDHD2, DES, DMD, DNA2, DNAJB2, DNAJB6, DYNC1H1, DYSF, EGR2, ERLIN2, EYA1, FBN2, FBXO38, FGD4, FGF10, FGFR2, FGFR3, FHL1, FKRP,
FKTN, FLNA, FLNC, GARS1, GBA2, GCH1, GDAP1, GNE, HINT1, HNRNPDL, HOXA13, HSPB1, HSPB3, HSPD1, HYCC1, IGHMBP2, INF2, KANSL1, KARS1, KBTBD13, KCNJ2, KDM5C, KIF1A, KIF1B, KIF5A,
LBR, LMNA, LMX1B, LRSAM1, LYST, MATR3, MFN2, MPZ, MTAP, MYH7, MYOT, NEB, NEFL, NF1, NIPA1, NSDHL, PABPN1, PAX1, PAX3, PCCA, PCCB, PHYH, PLOD3, PLP1, PMP22,
POLG, POLG2, POMT1, PRNP, PRX, PTPN11, RAB7A, RBM8A, REEP1, RPL11, RTN2, SALL4, SBF2, SGCA, SGCB, SGCD, SGCG, SH3TC2, SLC12A6, SLC25A19, SLC39A13, SLC52A3, SMCHD1, SMN1, SPART,
SPAST, SPG11, SPG21, SPG7, STIM1, TARS2, TBX3, TBX5, TCAP, TK2, TNPO3, TPM2, TPM3, TREX1, TRIM32, TRPS1, TRPV4, TTN, TWNK, VAMP1, VCP, VPS13A, WASHC5, YARS1, ZFYVE26,
ZFYVE27

Gene list: abnormality of the musculature of the limbs
Link: http://compbio.charite.de/hpoweb/showterm?id=HP:0009127
